Organism: Homo sapiens
Source: Enrichr library Rummagene kinases
Set type: gene sets mined from supplementary tables of open-access papers
Resource: https://rummagene.com/

Genes (1860):
A1BG AADACL3 ABAT ABCA1 ABCA12 ABCA13 ABCA9 ABCB1 ABCB5 ABCB8 ABCC1 ABCC6 ABCC9 ABRA ABTB3 ACADL ACAN ACAP2 ACCS ACE ACE2 ACIN1 ACOT12 ACP4 ACR
ACSS3 ACTBL2 ACTC1 ACTG2 ACTL9 ACTR8 ACTRT1 ADAM11 ADAM2 ADAM20 ADAM22 ADAM30 ADAMTS15 ADAMTS16 ADAMTS19 ADAMTS2 ADAMTS4 ADAMTS5 ADAMTSL2 ADAMTSL3 ADARB1 ADCK5 ADCY1 ADCY5 ADCY8
ADCY9 ADD3 ADGRA1 ADGRA2 ADGRA3 ADGRB1 ADGRF4 ADGRG4 ADGRL3 ADGRL4 ADGRV1 ADNP ADPRS ADRA2B ADRM1 AFDN AFF2 AFMID AGBL1 AGBL4 AGXT AHNAK2 AHR AIRE AJAP1
AK7 AKAP6 AKR7A2 AKR7A3 AKR7L ALAS2 ALB ALDH16A1 ALDH1L2 ALDH3A2 ALDOB ALG13 ALMS1 ALOX15 ALPK2 ALX4 AMFR AMPD2 AMY1A AMY1B AMY1C AMY2A AMY2B AMZ2 ANAPC2
ANAPC4 ANAPC7 ANGPTL7 ANK1 ANKRD13C ANKRD24 ANKRD28 ANKRD39 ANKS1B ANO3 ANTXR1 ANXA1 ANXA7 AOPEP AP2B1 AP3B1 APBB1IP APC APOB AQP4 AQP7 AQP7B AQP7P3 AQP9 ARAF
ARAP1 ARCN1 ARFGAP1 ARFGEF3 ARG1 ARHGAP21 ARHGAP24 ARHGAP28 ARHGAP36 ARHGAP5 ARHGEF10 ARHGEF11 ARHGEF17 ARHGEF6 ARID1A ARID2 ARIH1 ARMC3 ARMC7 ARMCX1 ARMH3 ARSI ASB1 ASB15 ASB9
ASH1L ASL ASPM ASTN1 ATAD2B ATAD5 ATG10 ATG2A ATL2 ATM ATP10A ATP12A ATP1A2 ATP1A4 ATP2A1 ATP2B1 ATP4A ATP5PB ATP6V1H ATP8B3 ATP9A ATRIP ATRNL1 ATRX ATXN10
AVPR1A AXIN1 AZGP1 B3GALT2 B4GALNT3 BAALC BACH1 BAHD1 BANP BCAN BCAS1 BCAT2 BCL11A BCL7A BCLAF1 BCORL1 BECN1 BEND2 BFAR BHLHE22 BIRC6 BIRC7 BMAL2 BMERB1 BMP1
BMP2 BMX BOC BRSK1 BRWD1 BRWD3 BTF3 BTG2 BTN2A1 BTN2A2 BTN2A3P BUB1 C3 C5 C9 CABIN1 CACNA1A CACNA1B CACNA1C CACNA1D CACNA1F CACNA1G CACNA1H CACNA1I CACNA2D3
CACNA2D4 CACNG3 CALCA CALN1 CAND1 CAPNS1 CAPRIN2 CARD19 CARMIL2 CAVIN2 CBL CCDC120 CCDC190 CCDC27 CCDC39 CCDC40 CCDC81 CCDC9 CCND2 CCNO CCNT1 CCT8L1P CCT8L2 CD33 CD6
CD86 CDC14A CDC20B CDC25A CDC42 CDC73 CDCP1 CDH11 CDH17 CDH26 CDH7 CDHR1 CDHR2 CDK13 CDK14 CDKN2A CDR2 CEACAM1 CEACAM3 CEACAM4 CEACAM5 CEACAM6 CEACAM7 CECR2 CELF4
CELF6 CELSR3 CEP135 CEP72 CEP83 CEP97 CERCAM CFAP410 CFAP47 CFB CGNL1 CHD6 CHD8 CHML CHMP1A CHMP4C CHRFAM7A CHRNA1 CHRNA7 CHRNA9 CHST15 CIP2A CIT CLCN5 CLCN6
CLEC2D CLSTN2 CLTC CLU CMYA5 CNGA3 CNGA4 CNKSR2 CNOT3 CNPY4 CNTN3 CNTN4 CNTN5 CNTNAP2 CNTNAP5 COASY COL14A1 COL18A1 COL1A2 COL20A1 COL22A1 COL23A1 COL25A1 COL27A1 COL4A5
COL5A1 COL5A3 COL6A2 COL6A3 COL6A6 COPS4 CORO2B COX7B2 COX8C CPAP CPE CPN2 CPNE2 CPNE4 CPNE5 CPPED1 CPT1A CRB1 CREB5 CREBBP CREBZF CRHR1 CRIM1 CRNN CRYBB3
CRYGD CSF3R CSMD1 CSMD2 CSMD3 CSPG4 CSPP1 CTDSP1 CTNNA3 CTNND1 CTSG CTSK CTSS CTTN CUBN CUL1 CUL4B CUX1 CUX2 CXCR1 CXCR2 CYLC1 CYLD CYP11B1 CYP11B2
CYP19A1 CYP1A1 CYP2A13 CYP2A6 CYP2A7 CYP2J2 CYP4F22 DAAM1 DAB2IP DAND5 DBH DCAF17 DCHS2 DCLRE1B DCX DDI2 DDX11 DDX11L8 DDX12P DDX31 DDX46 DDX47 DEK DENND2C DENND2D
DENND4C DENND5A DEPDC1 DET1 DGKI DHRS2 DHRS4 DHRS4L1 DHRS4L2 DHRS9 DHX15 DHX35 DHX58 DHX8 DIAPH2 DIO3 DIP2A DKC1 DLEC1 DLGAP1 DLGAP2 DLL4 DMBT1 DMD DMP1
DMRT2 DMXL1 DNAH1 DNAH10 DNAH11 DNAH17 DNAH3 DNAH5 DNAH7 DNAI2 DNAJC13 DNAJC30 DNAJC4 DNASE1 DNASE1L1 DNM1L DNMBP DNMT3A DNMT3B DNPEP DOCK1 DOCK10 DOCK11 DOCK2 DOCK3
DOCK4 DOCK8 DOCK9 DOP1B DPP10 DPP3 DPP6 DPY19L3 DPYD DPYSL5 DRG1 DRP2 DSC1 DSC3 DSCAM DSCAML1 DSEL DSG2 DSG3 DSPP DST DTL DTYMK DUOXA2 DUSP6
DVL3 DYNC2H1 DYRK1A DYSF E2F3 E4F1 EED EEF1A1 EEF1A1P5 EEF2 EFCAB6 EGR1 EHMT1 EIF3A EIF4ENIF1 EIF4G1 ELF3 ELMO1 ELN ELOVL2 ELP4 EML1 ENAM ENO1 ENTHD1
ENTPD2 ENTPD4 ENTPD8 ENY2 EPB41 EPB41L1 EPB41L4B EPB42 EPC2 EPHA7 EPHB1 EPHX1 EPO EPPK1 EPS8L2 ERBB2 ERBB3 ERBB4 ERBIN ERCC2 ERCC4 ERI1 ERICH3 ERO1A ESAM
ESRRG ETF1 ETV6 EVI2A EXPH5 F13A1 FABP12 FAM120C FAM135B FAM171B FAM47A FAM47B FAM47C FAM47DP FAM8A1 FANCA FAT1 FAT2 FAT3 FAT4 FBN1 FBXL5 FBXL7 FBXO40 FBXO45
FBXW10 FBXW10B FBXW2 FBXW5 FBXW7 FCGBP FCRL2 FDPS FDX1 FGF18 FHIP2A FIBCD1 FILIP1L FKBP5 FKBP6 FLNA FLNB FLNC FLRT2 FLT4 FLVCR1 FMN2 FMO1 FN1 FNDC1
FNDC11 FNDC3B FOSL2 FOXF1 FOXG1 FOXN1 FOXO3 FOXP2 FPR1 FREM1 FREM2 FRMPD2 FRMPD2B FRY FSCN1 FSD2 FSHR FTH1P19 FTHL17 FURIN FUT9 FXYD3 GAB3 GABRA5 GABRB3
GAD1 GADL1 GALC GALNT17 GALNT5 GALR1 GARIN1B GARIN3 GAS2L2 GAS7 GATA2 GATA3 GBA1 GCM2 GDF11 GDF6 GDF9 GDI1 GDPD4 GEMIN5 GFAP GFPT1 GFRA1 GGCX GJC3
GK2 GLB1 GLB1L GLCE GLDN GLI2 GLIS3 GLMN GLRA1 GM2A GMEB2 GNAO1 GNAS GOLGA1 GOLGA3 GOLPH3 GPAM GPAT2 GPAT3 GPATCH3 GPC5 GPHN GPI GPR12 GPR135
GPR142 GPR151 GPR153 GPR161 GPR171 GPR176 GPR179 GPR18 GPR26 GPR83 GPRC5B GPRC6A GRB14 GREB1 GRHL2 GRID2 GRIK4 GRIN2B GRIN2D GRM1 GRM2 GRM8 GRSF1 GSTM1 GSTM5
GTF2IRD2 GTF2IRD2B GTF3A GTF3C3 GTPBP10 GTPBP2 GUCA1B GUCY2D GUCY2F H1-5 H2AC4 H2AC8 H2BC13 HABP4 HAGH HAP1 HAUS5 HCLS1 HCN1 HCN4 HEATR1 HECW1 HECW2 HELB HERC1
HERC2 HEXIM1 HHATL HIF3A HINFP HIP1R HIPK4 HIRA HK2 HKDC1 HLX HM13 HMCN1 HMGB2 HMGCR HMGXB4 HNRNPR HOMER2 HOXA3 HOXA4 HPN HR HS3ST4 HS3ST6 HSDL1
HSPA12A HSPA5 HTR2A HTR2C HYDIN ICE2 IDH2 IFI44 IFI44L IFT140 IGF2R IGSF1 IGSF10 IGSF8 IGSF9B IL22RA1 IL4R ILF3 IMPG2 INF2 INPP4A INPP5F INSR INTS1 IPO5
IQCB1 IRAK3 IRS2 IRS4 IRX2 IRX6 ISY1 ISY1-RAB43 ITGA2 ITGA6 ITGAL ITGAX ITPR2 ITSN2 IVL IYD IZUMO1 JADE1 JAKMIP1 JCAD KALRN KBTBD4 KBTBD7 KCNA1 KCNA2
KCNA3 KCNA4 KCNA5 KCNA6 KCNB1 KCNB2 KCNC1 KCND1 KCND2 KCNG3 KCNG4 KCNH3 KCNJ12 KCNJ18 KCNQ3 KCNT2 KCTD19 KCTD8 KDM3B KDM4C KDM5B KDM6A KDM6B KEAP1 KEL
KHDRBS3 KIAA0319 KIAA0408 KIAA0586 KIDINS220 KIF16B KIF17 KIF18A KIF1A KIF1B KIF24 KIF26A KIF26B KIF3C KIF4A KIF4B KIF5C KIR2DL1 KIR2DL2 KIR2DL3 KIR2DL4 KIR2DL5A KIR2DL5B KIR2DP1 KIR2DS1
KIR2DS2 KIR2DS3 KIR2DS4 KIR2DS5 KIR3DL1 KIR3DL2 KIR3DL3 KIR3DP1 KIR3DS1 KLB KLC2 KLF5 KLHDC3 KLHDC8A KLHL14 KLHL38 KLK1 KLK13 KLK4 KNDC1 KRAS KRT13 KRT26 KRT33A KRT4
KRT74 KRT76 KRT78 KRTAP4-11 KRTAP4-3 KRTAP4-5 KSR2 L2HGDH L3MBTL4 LAIR1 LAIR2 LAMA1 LAMA4 LAMB2 LCE1B LCE1C LCE1E LCE1F LCP1 LDB2 LEPR LGMN LGR6 LHFPL2 LHX3
LHX5 LHX8 LILRA1 LILRA2 LILRA3 LILRA4 LILRA6 LILRB1 LILRB2 LILRB5 LIN28B LINC02210-CRHR1 LINGO1 LMAN2L LMF2 LMTK3 LMX1B LOX LPAR3 LPCAT3 LRBA LRCH1 LRCH3 LRIG3 LRIT1
LRP1 LRP1B LRP2 LRP5 LRPAP1 LRRC10 LRRC2 LRRC27 LRRC55 LRRC7 LRRCC1 LRRIQ1 LRRIQ3 LRRK1 LRRN3 LSR LTB4R LTBP1 LTBP2 LTBP4 LUM LY86 LYPD3 LYST LYZ
LYZL4 LZTS1 LZTS2 MAEA MAEL MAGEA1 MAGEA10 MAGEA11 MAGEA12 MAGEA2 MAGEA2B MAGEA3 MAGEA4 MAGEA6 MAGEA8 MAGEA9 MAGEA9B MAGEB1 MAGEB2 MAGEB4 MAGEC2 MAGEE2 MAGI2 MALT1 MAP1LC3A
MAP2K3 MAP3K9 MAP4K1 MAP4K2 MAP7D1 MAPK13 MARK1 MAST4 MATN1 MBD6 MBTPS1 MC3R MC5R MCM2 MCM5 MDGA2 MECOM MED12L MED14 MEFV MEGF8 MEP1A MGAT5 MGRN1 MIB1
MICAL2 MKNK2 MLXIP MMP13 MMP9 MMS19 MOGS MORF4L1 MPP4 MRPS2 MRPS30 MS4A1 MTMR6 MTOR MUC1 MUC16 MUC17 MUC2 MUC4 MUC5B MUS81 MUSK MUTYH MXRA7 MYBBP1A
MYH1 MYH13 MYH15 MYH4 MYH7 MYL3 MYL9 MYLK MYLK2 MYO15A MYO16 MYO18A MYO18B MYO3A MYO3B MYO7B MYO9A MYO9B MYOM2 MYT1 MYT1L NAALADL2 NALCN NAP1L2 NBEAL2
NCAM1 NCAPH NCBP2 NCBP2L NCKAP5 NCOA2 NCOR1 NEB NEBL NEIL2 NEK10 NEURL1 NEURL4 NEUROD6 NF1 NFAM1 NHLRC4 NHS NHSL3 NINL NIPBL NKD1 NLGN3 NLRC5 NLRP3
NLRP4 NMRAL1 NMS NOBOX NOC4L NOL4L NOP2 NOP53 NOS1 NOTCH1 NOTCH4 NOTUM NOX4 NPAS3 NPAS4 NPAT NPEPPS NPHP1 NPHP3 NPHS2 NPY5R NR0B1 NR2F1 NRF1 NRK
NRN1L NRXN1 NSD3 NT5C2 NTF3 NTNG2 NUAK1 NUAK2 NUDT21 NUP210 NUP42 NUP62 NYNRIN OBSCN OBSL1 OCA2 ODC1 ODF1 ODF2 OGDH OGFR OGT OLFML2B OLIG3 OMD
ONECUT2 OPCML OPN1LW OPN1MW OPN1MW2 OPN1MW3 OPRD1 OR10A2 OR10A5 OR10A6 OR10G4 OR10G7 OR10G8 OR10G9 OR10S1 OR10X1 OR11L1 OR12D1 OR12D2 OR13F1 OR14C36 OR1C1 OR1N2 OR2L2 OR2L3
OR2L5 OR2L8 OR2T1 OR2Z1 OR4F6 OR4M1 OR4M2 OR4M2B OR4S2 OR51A7 OR51F2 OR51G1 OR51I1 OR51I2 OR51T1 OR52A5 OR52K1 OR52K2 OR5H1 OR5H15 OR5H2 OR5H8 OR5I1 OR5J2 OR5M11
OR5M3 OR5T3 OR6C6 OR7D4 OR8B2 OR8B3 OR8J2 OR8J3 OR8K1 OR9Q2 OSBPL10 OSBPL1A OSBPL6 OSBPL8 OSGEP OSR1 OTOP3 OTX2 OXR1 OXTR P2RY12 P4HA1 PABPC1 PABPC1L PABPC3
PADI3 PAG1 PALLD PALMD PANK2 PANX1 PAPPA2 PAQR3 PAQR4 PASK PAWR PC PCDH10 PCDH11X PCDH11Y PCDH15 PCDH17 PCDH19 PCDH9 PCDHA2 PCDHA4 PCDHA7 PCDHA9 PCDHB11 PCDHB12
PCDHB13 PCDHB7 PCDHB8 PCDHGA12 PCDHGA2 PCDHGA3 PCDHGA6 PCDHGB6 PCDHGB7 PCLO PCNX1 PCNX2 PCOLCE PCSK7 PCYT1A PDCD11 PDE10A PDE4DIP PDHA2 PDS5B PDYN PDZD2 PDZRN3 PDZRN4 PEG3
PEPD PER1 PER3 PES1 PFAS PFKM PGC PHLDB3 PIF1 PIGM PIGO PIK3C2B PIK3CB PIK3CG PIK3R5 PITPNM2 PKD1 PKD1L1 PKD1L2 PKDCC PKHD1 PKLR PKNOX2 PLA1A PLA2G2C
PLA2G4D PLAA PLCD1 PLCD3 PLCD4 PLCE1 PLCL2 PLD2 PLD5 PLEC PLEK PLEKHA4 PLEKHA5 PLEKHB1 PLEKHG2 PLEKHH1 PLEKHH2 PLEKHH3 PLXNA2 PLXNB2 PLXNB3 PM20D1 PMEPA1 PMFBP1 PMS1
PMS2 PNLIP POLR2A POM121L12 POPDC1 POU2AF1 POU2F1 POU4F2 POU4F3 POU5F2 PPIL1 PPIP5K1 PPP1R16B PPP1R1C PPP1R3A PPP2R1B PPP2R5C PPP4R1 PRDM11 PRDM12 PRDM16 PRDM2 PRDM4 PRELID3B PREX1
PRIM1 PRIMA1 PRKCA PRKDC PRKN PRM1 PRMT8 PROS1 PRPF39 PRPF4 PRPF8 PRPS1 PRPS1L1 PRR35 PRRX2 PRSS1 PRSS2 PRSS3 PRSS35 PRSS36 PRSS3P2 PRUNE2 PSD PSG1 PSG3
PSG4 PSG6 PSG7 PSG8 PSG9 PSKH1 PSMB11 PSMB4 PSME4 PSTK PTCH1 PTCH2 PTCHD1 PTDSS1 PTPDC1 PTPN12 PTPN13 PTPN14 PTPRJ PTPRM PTPRN2 PTPRS PTPRT PUM2 PUS7L
PWP1 PXDN PXK PYROXD2 QRICH2 RAB27A RAB3IP RACGAP1 RAD21 RAD54L RALGAPA1 RALYL RANBP3 RANGAP1 RAP2B RASA2 RASGRF1 RASGRF2 RASSF2 RBBP6 RBBP8 RBM12 RBM17 RBM24 RBM38
RBMS1 RCAN2 RCC2 RCOR1 RCSD1 RELCH RERE RET RETSAT REV3L RFPL1 RFPL2 RFPL3 RFPL4A RFPL4AL1 RFTN1 RGL1 RGMA RGS12 RHOA RHOT2 RIMBP3 RIMBP3B RIMBP3C RIMS1
RIMS2 RIMS4 RMC1 RMND5B RND1 RNF114 RNF123 RNF152 RNF34 RNF43 RNF8 ROBO1 ROBO3 ROCK1 ROCK2 RORB RPA2 RPL14 RPL15 RPL28 RPRD2 RPS6KA6 RPS6KB2 RRAD RREB1
RSBN1 RSPO1 RSRC2 RTN4R RTN4RL1 RUNX1T1 RUSC2 RXRG RYBP RYR2 RYR3 S1PR1 SACK1H SACS SAE1 SALL3 SAMD7 SARS2 SATL1 SBF1 SBF2 SCARA5 SCN1A SCN2A SCN3A
SCN5A SCN7A SCN9A SCNN1G SCRIB SDSL SEC31B SEMA3A SEMA3D SEMA3G SEMA5A SEPHS2 SERPINA3 SERPINA7 SERPINB2 SERPINB5 SESN1 SESTD1 SETBP1 SETD1A SETD5 SEZ6L SEZ6L2 SF3B1 SF3B2
SFXN3 SFXN4 SGCZ SGIP1 SGSM1 SH2D3C SH3GL1 SH3TC1 SH3TC2 SHC1 SI SIAH3 SIDT2 SIGIRR SIGLEC1 SIGLEC24P SIGLEC6 SIGLECL1 SIK3 SKIC3 SLAIN2 SLC12A2 SLC12A3 SLC12A5 SLC12A6
SLC12A7 SLC15A1 SLC16A13 SLC18A2 SLC19A1 SLC1A6 SLC22A10 SLC22A25 SLC22A5 SLC22A9 SLC25A33 SLC2A2 SLC2A9 SLC30A1 SLC35B3 SLC36A3 SLC38A12 SLC38A8 SLC39A12 SLC3A1 SLC5A11 SLC5A12 SLC5A3 SLC6A15 SLC6A3
SLC6A4 SLC8A1 SLC8A3 SLC9A3 SLC9A5 SLCO5A1 SLCO6A1 SLFN5 SLIT1 SLIT2 SLITRK5 SMAD2 SMAD4 SMPD1 SMPD4 SMYD3 SMYD4 SNAPC4 SNCAIP SORCS3 SORL1 SP140 SP140L SP4 SPAG17
SPARC SPATA9 SPESP1 SPHKAP SPNS3 SPOCK1 SPOCK3 SPRYD3 SPTA1 SPTAN1 SQLE SQSTM1 SRC SREBF2 SRGAP1 SRPK1 SRPRB SRPX2 SRRM4 SSBP3 SSBP4 SST ST18 ST3GAL2 ST6GALNAC5
ST8SIA5 STAB1 STAG2 STAP2 STARD3NL STAU2 STEAP3 STIL STIM2 STK3 STK32A STON2 STT3A STX11 STXBP4 STXBP5L SUGT1 SULT2B1 SUSD4 SV2A SVEP1 SYNE1 SYNE2 SYNGAP1 SYNJ2
SYT1 SYT12 SYT15 SYT15B TACC2 TACR1 TAF1 TAF1L TAF5L TANC1 TANC2 TAOK1 TAP1 TAS2R1 TAS2R42 TATDN2 TBC1D1 TBC1D23 TBL3 TBX15 TBX19 TBXT TCERG1L TCF4 TCN2
TDRD1 TEAD2 TEKT4 TEP1 TERT TET2 TEX14 TFDP1 TFDP3 TG TGFBR1 TGFBR2 TGM4 TGM5 THADA THAP12 THSD4 THSD7B TIAM1 TIAM2 TIMM50 TLE2 TLE3 TLL2 TLN2
TLR6 TLR9 TMC3 TMC5 TMCC1 TMEM116 TMEM132E TMEM151A TMEM161B TMEM198 TMEM200A TMEM270 TMEM45B TMEM67 TMEM79 TMEM82 TMTC3 TMX2 TMX3 TNC TNFRSF10A TNFRSF10B TNFRSF10C TNFRSF10D TNFRSF9
TNIK TNIP1 TNKS TNN TNPO2 TNR TNRC18 TNRC6C TNXA TNXB TOP1 TOP2A TOPBP1 TOR1AIP1 TOX2 TP53 TPCN1 TPD52L1 TPO TPRG1 TPTE TPTE2 TRH TRIM28 TRIM42
TRIM50 TRIM58 TRIM67 TRIML1 TRIP11 TRIP12 TRMU TRPC4 TRPM2 TRPM4 TRPV4 TRPV6 TRRAP TSC2 TSPAN11 TSPAN12 TSPOAP1 TTBK1 TTC17 TTC21A TTC27 TTK TTLL12 TTLL5 TTLL8
TTN TUBA1B TUBA3C TUBA3D TUBGCP3 TULP4 TUT4 TYR UBASH3B UBL7 UBR2 UGGT2 UGT2B10 UGT2B11 UGT2B15 UGT2B17 UGT2B28 UGT2B4 UGT2B7 UGT3A1 UGT3A2 ULK4 UMOD UMODL1 UNC13A
UNC50 UNC5D UPF1 USP2 USP26 USP29 USP35 USP37 USP44 USP51 VDAC1 VDAC2 VGLL3 VLDLR VPS13A VPS13D VPS29 VPS33B VSIG1 VTN VWA3B VWC2 VWF WASF3 WDFY3
WDR33 WDR37 WDR90 WFIKKN2 WIPI2 WNK4 WNT2 WNT6 WNT7A WNT7B WRN WSB2 WTAP XIRP2 XPO5 XRRA1 XYLT1 YIPF7 YLPM1 ZBED4 ZC3H12A ZC3H12C ZC3HAV1 ZCCHC7 ZDBF2
ZDHHC5 ZEB1 ZFAT ZFC3H1 ZFHX3 ZFP36L1 ZFP42 ZFP82 ZFPM2 ZFYVE16 ZFYVE26 ZFYVE28 ZFYVE9 ZKSCAN3 ZKSCAN4 ZMAT1 ZMAT4 ZMIZ2 ZNF148 ZNF174 ZNF184 ZNF189 ZNF217 ZNF280D ZNF335
ZNF362 ZNF365 ZNF382 ZNF385B ZNF419 ZNF423 ZNF473 ZNF507 ZNF521 ZNF536 ZNF557 ZNF558 ZNF566 ZNF569 ZNF585A ZNF585B ZNF628 ZNF688 ZNF709 ZNF773 ZNF780A ZNF780B ZNF790 ZNF804A ZNF804B
ZNF831 ZNF878 ZNF880 ZNRF3 ZNRF4 ZPR1 ZSCAN21 ZXDA ZXDB ZZEF1

Gene set: PMC7733475-41525 2020 159 MOESM9 ESM.xlsx-IR1 All mutations-Supplementary Data 8 Mutations And CNAs Associated With IR Clusters INSR
Study: PMC7733475
